Relations of Homo sapiens JAKMIP2 in curated interaction databases, through Pathway Commons

JAKMIP2 interacts with CCDC136 (BioGRID) [PMID 32296183]; CCDC88B (IntAct/BioGRID) [PMID 32296183]; CEP63 (IntAct) [PMID 35709258]; CLASP1 (IntAct/BioGRID) [PMID 25416956]; CLIP4 (IntAct/BioGRID) [PMID 25416956, 32296183]; EFHC2 (IntAct/BioGRID) [PMID 25416956]; ELOA (IntAct/BioGRID) [PMID 25416956]; HGS (IntAct/BioGRID) [PMID 25416956]; HOMEZ (BioGRID) [PMID 32296183]; KIF9 (IntAct/BioGRID) [PMID 25416956]; LINC00839 (BioGRID) [PMID 30631154]; MRPL11 (IntAct/BioGRID) [PMID 25416956]; NAB2 (IntAct/BioGRID) [PMID 25416956]; NTAQ1 (IntAct/BioGRID) [PMID 27107012]; PIN1 (IntAct/BioGRID) [PMID 25416956, 31515488]; PRPF31 (IntAct/BioGRID) [PMID 25416956, 25910212, 27107012]; SIGMAR1 (HPRD) [PMID 16189514]; SLTM (IntAct/BioGRID) [PMID 30021884]; SMARCE1 (IntAct/BioGRID) [PMID 25416956]; TNNT1 (IntAct) [PMID 31515488]; TRIM29 (IntAct/BioGRID) [PMID 16189514]; VPS52 (IntAct/BioGRID) [PMID 32296183]; ZNF263 (IntAct/BioGRID) [PMID 32296183].